FGR (FGR proto-oncogene, Src family tyrosine kinase)
Homo sapiens, KEA3, PIPs library

Content: binding partners predicted by PIPs

Interacting proteins (204):
PIK3R2, WIPF1, HLA-DQA1, SDF4, BLNK, STAT6, NEDD9, GMIP, KIT, USP24, NCK2, LILRB1, HSPD1, MAP4K1, NOC2L, PHKG1, TLK1, DOK1, LYPD3, JAK1, ABL2, HSPB8, SHC2, MIP, PPP1CB,
CDC42, LCP2, NACA, IGF1R, HNRNPK, GSN, GRB10, STAT3, UBA7, LRRC7, ARPC1B, IFNAR2, MYL9, EEF1A1, RIN3, ACTG1, FCER1G, SH2D2A, ITGB2, ICOSLG, S100A3, BTK, TXK, FCGR1A, WASL,
ZC3H13, FCGR2A, SNCA, RASA1, PAK5, SHC3, STAT1, CD79A, PECAM1, STK38L, ADAM33, GRIN2A, PDGFRA, VCAN, VASP, CAV1, MYO18A, EPHB2, SRC, RET, CBL, DAB1, BCAR1, IL2RB, KLK3,
PRKCA, SH2D1A, CDC25B, PDGFRB, TEC, FCGR2B, VWF, FASLG, VAV1, SYNJ2, CASP8, GNA15, ZAP70, MATK, EIF4EBP1, CD79B, H3-4, CSNK2A1, CD22, DUSP3, STAT5A, NHERF1, TESK1, CDK2, STAT5B,
PTK2B, GSR, ITSN2, GIT1, HCLS1, PKP4, DNM2, BTAF1, GRB2, PTPRR, HCK, PRKD1, KCNJ3, PRKCG, WAS, CSF2RB, RNF20, DNMT1, IL2RG, MAPK1, CD3E, RAC1, ERBB2, SOCS3, ABL1,
CLK3, CTTN, SH2B3, KHDRBS1, PTPN6, GPI, STYXL1, TRPM7, IPCEF1, SLA, ACTN1, FRS2, PPP1R8, NCK1, PPID, DOK6, TNNC2, SELE, PLD2, CSF1R, PDE8B, PSTPIP1, SYK, LCK, PABPC1,
YWHAB, PTPN12, TUBA4A, LAT, SIPA1L1, EPOR, GSK3A, SOCS5, LYN, CAP1, CRKL, CSK, S100A11, ITGB1BP1, CBLB, INSR, KDR, PIM1, EPHB3, TDP2, PRICKLE3, FXR1, HLA-A, HLA-DRB5, DAB2,
HLA-DPA1, JAK2, GNA12, CD2AP, FYN, IL10RA, PSKH1, WIPF2, DDX3X, FNBP1, PKN3, THOP1, IL33R, ADRB2, FABP3, ITK, DBNL, SH3BP2, GJA1, VAV2, S100B, CASP3, LIG1, EFNA1, TYK2,
IQGAP1, FRK, SLA2, ETV1
